Disease: nasal cavity cancer
Species: Rattus norvegicus
Database: Rat Genome Database disease ontology annotations
Description: A respiratory system cancer that is located in the nasal cavity.
Identifier: DOID:10811
Synonyms: malignant neoplasm of nasal cavities; malignant tumor of the nasal cavity
Parent terms: is a respiratory system cancer; is a nasal cavity disease; is a Sinonasal Neoplasms
Child terms with annotated genes: nasal type extranodal NK/T-cell lymphoma (9); nasal cavity carcinoma (4)
Evidence codes: ISO sequence orthology

Genes annotated directly (2):
- Sox2 (SRY-box transcription factor 2): ISO PMID:23544055
- Tp53 (tumor protein p53): ISO PMID:19950227

Further genes annotated to more specific terms (13):
Gpx3 Cd274 Clu Pax3 Maml3 Cflar Abcb1a Prdm1 Jak3 Stat5b Smarcb1 Fas Stat3
